Organism: Mus musculus
Source: MSigDB 2026.2.Mm, Mammalian Phenotype Ontology

Members (5):
Dlg5, Fgf7, Pkd2, Pkhd1, Umod

Gene list: MP_ABNORMAL_PAPILLARY_DUCT_MORPHOLOGY
any structural anomaly of the largest straight excretory ducts in the kidney medulla and papillae that are a continuation of the collecting tubules, and that open into the area cribosa
Exact source: MP:0011331
